Phosphomevalonate kinase (PMVK)
Therapeutic Target Database, literature-reported target

Gene: PMVK
Synonyms: hPMK; PMKase; PMKI
EC number: EC 2.7.4.2
Function: Regulated in response to dietary sterol levels and that this regulation is coordinate with 3-hydroxy-3-methylglutaryl coenzyme A reductase, the rate-limiting enzyme of cholesterol biosynthesis.

Drugs by highest clinical status
Investigative: isoferulic acid (inhibitor); (R)-5-diphosphomevalonate (inhibitor); 3-hydroxy-3-methyl-6-phosphohexanoic acid (inhibitor); cinnamic acid (inhibitor)
